Relations of Homo sapiens TMEM67 in curated interaction databases, through Pathway Commons

TMEM67 interacts with ABCD3 (IntAct/BioGRID) [PMID 26638075]; ADAM33 (IntAct/BioGRID) [PMID 28514442, 33961781]; AKAP1 (IntAct/BioGRID) [PMID 26638075]; APOM (BioGRID) [PMID 33961781]; APP (IntAct) [PMID 32814053]; ASIC4 (BioGRID) [PMID 33961781]; ATP1B1 (BioGRID) [PMID 33961781]; ATP1B4 (IntAct/BioGRID) [PMID 26186194, 28514442, 33961781]; ATP6AP1 (IntAct/BioGRID) [PMID 26638075]; ATP6AP2 (IntAct/BioGRID) [PMID 26638075]; ATP6V0A1 (IntAct/BioGRID) [PMID 26638075]; BCAP31 (IntAct/BioGRID) [PMID 26638075]; BRICD5 (BioGRID) [PMID 33961781]; BTNL2 (BioGRID) [PMID 33961781]; CAMLG (IntAct/BioGRID) [PMID 26638075]; CANX (BioGRID) [PMID 35271311]; CCDC47 (IntAct/BioGRID) [PMID 26638075]; CD1A (BioGRID) [PMID 33961781]; CD1B (BioGRID) [PMID 33961781]; CD1E (IntAct/BioGRID) [PMID 28514442]; CD27 (IntAct/BioGRID) [PMID 26186194, 28514442, 33961781]; CD300E (IntAct/BioGRID) [PMID 28514442]; CD70 (BioGRID) [PMID 33961781]; CD79A (BioGRID) [PMID 33961781]; CDHR4 (BioGRID) [PMID 33961781].
TMEM67 interacts with CFC1 (BioGRID) [PMID 33961781]; CKAP4 (IntAct/BioGRID) [PMID 26638075]; CLEC2B (BioGRID) [PMID 33961781]; CLGN (BioGRID) [PMID 33961781]; CST11 (BioGRID) [PMID 33961781]; CST5 (BioGRID) [PMID 33961781]; CUL3 (BioGRID) [PMID 35563538]; DDX54 (IntAct/BioGRID) [PMID 26638075]; DEFA1 (IntAct/BioGRID) [PMID 28514442, 33961781]; DEFA1B (IntAct/BioGRID) [PMID 28514442, 33961781]; DEFB109B (BioGRID) [PMID 33961781]; DEFB110 (BioGRID) [PMID 33961781]; DEFB121 (IntAct/BioGRID) [PMID 28514442, 33961781]; DEFB123 (BioGRID) [PMID 33961781]; DEFB135 (BioGRID) [PMID 33961781]; DEFB136 (BioGRID) [PMID 33961781]; DUOXA2 (BioGRID) [PMID 33961781]; ELSPBP1 (BioGRID) [PMID 33961781]; EMC1 (IntAct/BioGRID) [PMID 26638075]; EMC2 (IntAct/BioGRID) [PMID 26638075]; EMC3 (IntAct/BioGRID) [PMID 26638075]; EPPIN-WFDC6 (BioGRID) [PMID 33961781]; ERLIN2 (IntAct/BioGRID) [PMID 26638075]; GML (IntAct/BioGRID) [PMID 28514442, 33961781]; GP9 (BioGRID) [PMID 33961781].
TMEM67 interacts with HLA-C (BioGRID) [PMID 33961781]; HLA-DMB (BioGRID) [PMID 33961781]; HLA-DQA1 (BioGRID) [PMID 33961781]; HLA-DRA (BioGRID) [PMID 33961781]; HLA-DRB1 (BioGRID) [PMID 33961781]; HLA-DRB3 (BioGRID) [PMID 33961781]; HLA-G (BioGRID) [PMID 33961781]; HM13 (IntAct/BioGRID) [PMID 26638075]; HPN (BioGRID) [PMID 33961781]; HSD17B11 (BioGRID) [PMID 34079125]; HSPA5 (BioGRID) [PMID 19815549]; HTR3A (IntAct/BioGRID) [PMID 28514442]; HYOU1 (BioGRID) [PMID 33961781]; IGFL1 (BioGRID) [PMID 33961781]; IGFL3 (BioGRID) [PMID 33961781]; ITM2C (BioGRID) [PMID 33961781]; KCNC4 (IntAct/BioGRID) [PMID 26638075]; LNPK (IntAct/BioGRID) [PMID 26638075]; LY86 (BioGRID) [PMID 33961781]; LYPD3 (IntAct/BioGRID) [PMID 26186194, 28514442, 33961781]; LYZL2 (IntAct/BioGRID) [PMID 28514442, 33961781]; MAGT1 (IntAct/BioGRID) [PMID 26638075]; MKS1 (HPRD) [PMID 17185389]; MMP15 (IntAct/BioGRID) [PMID 26638075]; MSMB (BioGRID) [PMID 33961781].
TMEM67 interacts with MUC1 (IntAct/BioGRID) [PMID 28514442]; NDP (BioGRID) [PMID 33961781]; NRN1 (IntAct/BioGRID) [PMID 28514442, 33961781]; NSA2 (IntAct/BioGRID) [PMID 26638075]; OCIAD1 (IntAct/BioGRID) [PMID 26638075]; PATE1 (BioGRID) [PMID 33961781]; PDCD11 (IntAct/BioGRID) [PMID 26638075]; PGRMC2 (IntAct/BioGRID) [PMID 26638075]; PREB (IntAct/BioGRID) [PMID 26638075]; PSCA (BioGRID) [PMID 33961781]; PSMC3 (IntAct/BioGRID) [PMID 26638075]; PSMC4 (IntAct/BioGRID) [PMID 26638075]; PSMC5 (IntAct/BioGRID) [PMID 26638075]; PSMC6 (IntAct/BioGRID) [PMID 26638075]; PSMD1 (IntAct/BioGRID) [PMID 26638075]; PSMD14 (IntAct/BioGRID) [PMID 26638075]; PSMD2 (IntAct/BioGRID) [PMID 26638075]; PSMD4 (IntAct/BioGRID) [PMID 26638075]; PTPRK (IntAct/BioGRID) [PMID 26186194, 28514442, 33961781]; RAB2A (IntAct/BioGRID) [PMID 26638075]; RPN1 (IntAct/BioGRID) [PMID 26638075]; SCGB1D1 (IntAct/BioGRID) [PMID 28514442, 33961781]; SCGB1D4 (IntAct/BioGRID) [PMID 28514442]; SDF2L1 (BioGRID) [PMID 33961781]; SDHA (IntAct/BioGRID) [PMID 26638075].
TMEM67 interacts with SEC11A (IntAct/BioGRID) [PMID 26638075]; SFTPC (BioGRID) [PMID 19815549, 33961781]; SIGLECL1 (BioGRID) [PMID 33961781]; SLC22A9 (IntAct/BioGRID) [PMID 28514442, 33961781]; SLC6A8 (IntAct/BioGRID) [PMID 26638075]; SPCS2 (IntAct/BioGRID) [PMID 26638075]; SPCS3 (IntAct/BioGRID) [PMID 26638075]; SPINK4 (IntAct/BioGRID) [PMID 28514442, 33961781]; SRPRA (IntAct/BioGRID) [PMID 26638075]; ST14 (BioGRID) [PMID 33961781]; ST8SIA4 (IntAct/BioGRID) [PMID 28514442]; STT3B (IntAct/BioGRID) [PMID 26638075]; SYNE1 (BioGRID) [PMID 19596800]; SYNE2 (BioGRID) [PMID 19596800]; TAFA2 (BioGRID) [PMID 33961781]; TAFA4 (IntAct/BioGRID) [PMID 28514442, 33961781]; TAFA5 (BioGRID) [PMID 33961781]; TCTN2 (IntAct/BioGRID) [PMID 28514442, 33961781]; TGOLN2 (BioGRID) [PMID 35696571]; TM2D3 (BioGRID) [PMID 33961781]; TMEM199 (IntAct/BioGRID) [PMID 26638075]; TMEM30A (IntAct/BioGRID) [PMID 28514442]; TMEM30B (IntAct/BioGRID) [PMID 28514442]; TMPRSS11B (IntAct/BioGRID) [PMID 28514442, 33961781]; TOR1AIP1 (IntAct/BioGRID) [PMID 26638075].
TMEM67 interacts with TOX3 (IntAct/BioGRID) [PMID 26638075]; UBQLN1 (BioGRID) [PMID 26871637]; UBXN4 (IntAct/BioGRID) [PMID 26638075]; UPK2 (BioGRID) [PMID 33961781]; VMA21 (IntAct/BioGRID) [PMID 26638075]; VRK2 (IntAct/BioGRID) [PMID 26638075]; WFDC6 (BioGRID) [PMID 33961781].
TMEM67 is in a complex with AHI1 (IntAct) [PMID 14681455, 22179047, 28401750, 32726168]; B9D1 (IntAct) [PMID 14681455, 22179047, 28401750, 32726168]; B9D2 (IntAct) [PMID 14681455, 22179047, 28401750, 32726168]; CC2D2A (IntAct) [PMID 14681455, 22179047, 28401750, 32726168]; MKS1 (IntAct/CORUM) [PMID 14681455, 17185389, 22179047, 28401750, 32726168]; SYNE2 (CORUM) [PMID 19596800]; TCTN1 (IntAct) [PMID 14681455, 22179047, 28401750, 32726168]; TCTN2 (IntAct) [PMID 14681455, 22179047, 28401750, 32726168]; TCTN3 (IntAct) [PMID 14681455, 22179047, 28401750, 32726168]; TMEM107 (IntAct) [PMID 14681455, 22179047, 28401750, 32726168]; TMEM17 (IntAct) [PMID 14681455, 22179047, 28401750, 32726168]; TMEM216 (IntAct) [PMID 14681455, 22179047, 28401750, 32726168]; TMEM231 (IntAct) [PMID 14681455, 22179047, 28401750, 32726168]; TMEM237 (IntAct) [PMID 14681455, 22179047, 28401750, 32726168].